Disease: Hypocortisolism secondary to another disorder
Species: Homo sapiens
Database: DisGeNET, all sources
UMLS: C0271738
Class: Disease or Syndrome

Score below 0.1, mostly text-mined (13):
POMC SERPINA6 CETP CRH CRHR1 NHS SERPINE1 SERPINB2 SSTR5 ADIPOQ GBA3 PDGFD HT
